Organism: Mus musculus
Source: Mouse Genome Informatics, Mammalian Phenotype annotations of single-gene genotypes

Genes whose perturbation gives this phenotype (1):
- Ndfip2 (Nedd4 family interacting protein 2): Ndfip2<tm1a(EUCOMM)Hmgu>/Ndfip2<tm1a(EUCOMM)Hmgu> PMID:27048792

Further genes annotated to more specific terms (19):
Abcb11, Bach2, Cckbr, Col11a2, Cp, Cyp7a1, Gast, Ldlr, Lrp1b, Mettl23, Msh5, Oplah, Pepd, Pkn2, Plekhf2, Slc40a1, Tmprss6, Wars1, Wdr45

Phenotype: abnormal circulating unsaturated transferrin level
any anomaly in the concentration of transferrin that is not saturated (bound) with iron; this represents the reserve capacity of transferrin and is often measured by the Unsaturated Iron Binding Capacity (UIBC) test
Identifier: MP:0011895
Synonyms: abnormal unsaturated iron binding capacity
Parent terms: is a abnormal circulating transferrin level
Child terms with annotated genes: increased circulating unsaturated transferrin level (12); decreased circulating unsaturated transferrin level (8)
